Organism: Homo sapiens
Source: Harmonizome dataset COSMIC Cell Line Gene CNV Profiles
Set type: cell line
Association: gene-cell line associations by copy number variation of gene across cell lines
Measurement: copy number variation by microarray

Low copy number (15):
PAPSS2 MIR1233-2 RNLS ATAD1 CFL1P1 GOLGA8B KLLN PTEN EPS15 TTC39A RNF11 C1orf185 FAF1 CDKN2C ELAVL2

Gene list: D-245MG
cell line derived from central_nervous_system (Catalogue of Somatic Mutations In Cancer)
